Organism: Homo sapiens
Source: miEAA, MNDR precursor

microRNAs (551):
hsa-let-7a-1, hsa-let-7a-2, hsa-let-7a-3, hsa-let-7b, hsa-let-7c, hsa-let-7d, hsa-let-7e, hsa-let-7f-1, hsa-let-7f-2, hsa-let-7g, hsa-let-7i, hsa-mir-1-1, hsa-mir-1-2, hsa-mir-100, hsa-mir-101-1, hsa-mir-101-2, hsa-mir-103a-1, hsa-mir-103a-2, hsa-mir-103b-1, hsa-mir-103b-2, hsa-mir-105-1, hsa-mir-105-2, hsa-mir-106a, hsa-mir-106b, hsa-mir-107,
hsa-mir-10a, hsa-mir-10b, hsa-mir-1179, hsa-mir-1180, hsa-mir-1181, hsa-mir-1183, hsa-mir-1184-1, hsa-mir-1202, hsa-mir-1207, hsa-mir-122, hsa-mir-1224, hsa-mir-1227, hsa-mir-1228, hsa-mir-1229, hsa-mir-1231, hsa-mir-1233-1, hsa-mir-1233-2, hsa-mir-1234, hsa-mir-1236, hsa-mir-124-1, hsa-mir-124-2, hsa-mir-124-3, hsa-mir-1245a, hsa-mir-1245b, hsa-mir-1246,
hsa-mir-1247, hsa-mir-1249, hsa-mir-1256, hsa-mir-1258, hsa-mir-125a, hsa-mir-125b-1, hsa-mir-125b-2, hsa-mir-126, hsa-mir-1260a, hsa-mir-1266, hsa-mir-127, hsa-mir-1271, hsa-mir-1273c, hsa-mir-1275, hsa-mir-128-1, hsa-mir-128-2, hsa-mir-1285-1, hsa-mir-1285-2, hsa-mir-1286, hsa-mir-1287, hsa-mir-129-1, hsa-mir-129-2, hsa-mir-1290, hsa-mir-1293, hsa-mir-1296,
hsa-mir-1297, hsa-mir-1299, hsa-mir-1301, hsa-mir-1302-1, hsa-mir-1302-2, hsa-mir-1302-3, hsa-mir-1302-4, hsa-mir-1302-5, hsa-mir-1302-6, hsa-mir-1302-7, hsa-mir-1302-8, hsa-mir-1303, hsa-mir-1305, hsa-mir-130a, hsa-mir-130b, hsa-mir-132, hsa-mir-1322, hsa-mir-1323, hsa-mir-133a-1, hsa-mir-133a-2, hsa-mir-133b, hsa-mir-134, hsa-mir-135a-1, hsa-mir-135a-2, hsa-mir-135b,
hsa-mir-136, hsa-mir-137, hsa-mir-138-1, hsa-mir-138-2, hsa-mir-139, hsa-mir-140, hsa-mir-141, hsa-mir-142, hsa-mir-143, hsa-mir-144, hsa-mir-145, hsa-mir-1469, hsa-mir-146a, hsa-mir-146b, hsa-mir-1471, hsa-mir-147a, hsa-mir-147b, hsa-mir-148a, hsa-mir-148b, hsa-mir-149, hsa-mir-150, hsa-mir-151a, hsa-mir-151b, hsa-mir-152, hsa-mir-153-1,
hsa-mir-153-2, hsa-mir-154, hsa-mir-155, hsa-mir-15a, hsa-mir-15b, hsa-mir-16-1, hsa-mir-16-2, hsa-mir-17, hsa-mir-181a-1, hsa-mir-181a-2, hsa-mir-181b-1, hsa-mir-181b-2, hsa-mir-181c, hsa-mir-181d, hsa-mir-182, hsa-mir-1827, hsa-mir-183, hsa-mir-184, hsa-mir-185, hsa-mir-186, hsa-mir-187, hsa-mir-188, hsa-mir-18a, hsa-mir-18b, hsa-mir-1909,
hsa-mir-190a, hsa-mir-190b, hsa-mir-191, hsa-mir-1915, hsa-mir-192, hsa-mir-193a, hsa-mir-193b, hsa-mir-194-1, hsa-mir-194-2, hsa-mir-195, hsa-mir-196a-1, hsa-mir-196a-2, hsa-mir-196b, hsa-mir-197, hsa-mir-1972-1, hsa-mir-198, hsa-mir-199a-1, hsa-mir-199a-2, hsa-mir-199b, hsa-mir-19a, hsa-mir-19b-1, hsa-mir-19b-2, hsa-mir-200a, hsa-mir-200b, hsa-mir-200c,
hsa-mir-202, hsa-mir-203a, hsa-mir-204, hsa-mir-205, hsa-mir-208a, hsa-mir-208b, hsa-mir-20a, hsa-mir-20b, hsa-mir-21, hsa-mir-210, hsa-mir-211, hsa-mir-2110, hsa-mir-212, hsa-mir-214, hsa-mir-215, hsa-mir-216a, hsa-mir-216b, hsa-mir-217, hsa-mir-218-1, hsa-mir-218-2, hsa-mir-22, hsa-mir-221, hsa-mir-222, hsa-mir-223, hsa-mir-224,
hsa-mir-2355, hsa-mir-23a, hsa-mir-23b, hsa-mir-24-1, hsa-mir-24-2, hsa-mir-25, hsa-mir-26a-1, hsa-mir-26a-2, hsa-mir-26b, hsa-mir-27a, hsa-mir-27b, hsa-mir-28, hsa-mir-2861, hsa-mir-296, hsa-mir-297, hsa-mir-298, hsa-mir-299, hsa-mir-29a, hsa-mir-29b-1, hsa-mir-29b-2, hsa-mir-29c, hsa-mir-300, hsa-mir-301a, hsa-mir-301b, hsa-mir-302a,
hsa-mir-302b, hsa-mir-302c, hsa-mir-302d, hsa-mir-302e, hsa-mir-302f, hsa-mir-30a, hsa-mir-30b, hsa-mir-30c-1, hsa-mir-30c-2, hsa-mir-30d, hsa-mir-30e, hsa-mir-31, hsa-mir-3130-1, hsa-mir-3130-2, hsa-mir-3148, hsa-mir-3151, hsa-mir-3163, hsa-mir-3179-1, hsa-mir-3179-2, hsa-mir-3179-3, hsa-mir-3186, hsa-mir-3196, hsa-mir-32, hsa-mir-320a, hsa-mir-320b-1,
hsa-mir-320b-2, hsa-mir-320c-1, hsa-mir-320c-2, hsa-mir-320d-1, hsa-mir-320d-2, hsa-mir-320e, hsa-mir-323a, hsa-mir-323b, hsa-mir-324, hsa-mir-325, hsa-mir-326, hsa-mir-328, hsa-mir-329-1, hsa-mir-329-2, hsa-mir-330, hsa-mir-331, hsa-mir-335, hsa-mir-337, hsa-mir-338, hsa-mir-339, hsa-mir-33a, hsa-mir-33b, hsa-mir-340, hsa-mir-342, hsa-mir-345,
hsa-mir-346, hsa-mir-34a, hsa-mir-34b, hsa-mir-34c, hsa-mir-361, hsa-mir-362, hsa-mir-363, hsa-mir-365a, hsa-mir-365b, hsa-mir-367, hsa-mir-369, hsa-mir-370, hsa-mir-371a, hsa-mir-372, hsa-mir-373, hsa-mir-374a, hsa-mir-374b, hsa-mir-375, hsa-mir-376a-1, hsa-mir-376a-2, hsa-mir-376b, hsa-mir-376c, hsa-mir-377, hsa-mir-378a, hsa-mir-378b,
hsa-mir-378c, hsa-mir-378d-1, hsa-mir-378d-2, hsa-mir-378e, hsa-mir-378f, hsa-mir-378g, hsa-mir-378h, hsa-mir-378i, hsa-mir-379, hsa-mir-381, hsa-mir-382, hsa-mir-383, hsa-mir-384, hsa-mir-3940, hsa-mir-409, hsa-mir-410, hsa-mir-411, hsa-mir-421, hsa-mir-422a, hsa-mir-423, hsa-mir-424, hsa-mir-425, hsa-mir-4257, hsa-mir-429, hsa-mir-4306,
hsa-mir-431, hsa-mir-432, hsa-mir-433, hsa-mir-448, hsa-mir-449a, hsa-mir-449b, hsa-mir-449c, hsa-mir-450a-1, hsa-mir-450a-2, hsa-mir-450b, hsa-mir-451a, hsa-mir-451b, hsa-mir-452, hsa-mir-454, hsa-mir-455, hsa-mir-483, hsa-mir-484, hsa-mir-485, hsa-mir-486-1, hsa-mir-487a, hsa-mir-487b, hsa-mir-488, hsa-mir-489, hsa-mir-490, hsa-mir-491,
hsa-mir-492, hsa-mir-493, hsa-mir-494, hsa-mir-495, hsa-mir-497, hsa-mir-498, hsa-mir-499a, hsa-mir-499b, hsa-mir-500a, hsa-mir-500b, hsa-mir-501, hsa-mir-502, hsa-mir-503, hsa-mir-504, hsa-mir-505, hsa-mir-506, hsa-mir-507, hsa-mir-508, hsa-mir-509-1, hsa-mir-509-2, hsa-mir-509-3, hsa-mir-510, hsa-mir-511, hsa-mir-512-1, hsa-mir-512-2,
hsa-mir-513a-1, hsa-mir-513a-2, hsa-mir-513b, hsa-mir-513c, hsa-mir-514a-1, hsa-mir-514a-2, hsa-mir-514a-3, hsa-mir-515-1, hsa-mir-515-2, hsa-mir-516a-1, hsa-mir-516a-2, hsa-mir-516b-1, hsa-mir-516b-2, hsa-mir-517a, hsa-mir-517c, hsa-mir-518a-1, hsa-mir-518a-2, hsa-mir-518b, hsa-mir-518c, hsa-mir-518e, hsa-mir-518f, hsa-mir-519a-1, hsa-mir-519a-2, hsa-mir-519b, hsa-mir-519c,
hsa-mir-519d, hsa-mir-519e, hsa-mir-520a, hsa-mir-520b, hsa-mir-520c, hsa-mir-520d, hsa-mir-520e, hsa-mir-520f, hsa-mir-520g, hsa-mir-520h, hsa-mir-521-1, hsa-mir-521-2, hsa-mir-522, hsa-mir-523, hsa-mir-524, hsa-mir-525, hsa-mir-526a-1, hsa-mir-526a-2, hsa-mir-526b, hsa-mir-527, hsa-mir-532, hsa-mir-539, hsa-mir-542, hsa-mir-544a, hsa-mir-544b,
hsa-mir-545, hsa-mir-548a-1, hsa-mir-548a-2, hsa-mir-548a-3, hsa-mir-548b, hsa-mir-548c, hsa-mir-548d-1, hsa-mir-548d-2, hsa-mir-550a-1, hsa-mir-550a-2, hsa-mir-550a-3, hsa-mir-550b-1, hsa-mir-550b-2, hsa-mir-551a, hsa-mir-552, hsa-mir-557, hsa-mir-561, hsa-mir-564, hsa-mir-567, hsa-mir-569, hsa-mir-570, hsa-mir-571, hsa-mir-572, hsa-mir-574, hsa-mir-575,
hsa-mir-577, hsa-mir-582, hsa-mir-583, hsa-mir-584, hsa-mir-589, hsa-mir-590, hsa-mir-591, hsa-mir-592, hsa-mir-593, hsa-mir-595, hsa-mir-596, hsa-mir-598, hsa-mir-599, hsa-mir-600, hsa-mir-601, hsa-mir-602, hsa-mir-603, hsa-mir-605, hsa-mir-608, hsa-mir-610, hsa-mir-611, hsa-mir-612, hsa-mir-614, hsa-mir-615, hsa-mir-616,
hsa-mir-617, hsa-mir-619, hsa-mir-621, hsa-mir-622, hsa-mir-624, hsa-mir-625, hsa-mir-627, hsa-mir-628, hsa-mir-629, hsa-mir-630, hsa-mir-632, hsa-mir-633, hsa-mir-635, hsa-mir-636, hsa-mir-637, hsa-mir-638, hsa-mir-640, hsa-mir-641, hsa-mir-642a, hsa-mir-642b, hsa-mir-646, hsa-mir-647, hsa-mir-648, hsa-mir-650, hsa-mir-652,
hsa-mir-654, hsa-mir-655, hsa-mir-657, hsa-mir-658, hsa-mir-659, hsa-mir-660, hsa-mir-661, hsa-mir-662, hsa-mir-663a, hsa-mir-663b, hsa-mir-664a, hsa-mir-668, hsa-mir-671, hsa-mir-675, hsa-mir-7-1, hsa-mir-7-2, hsa-mir-7-3, hsa-mir-708, hsa-mir-711, hsa-mir-718, hsa-mir-744, hsa-mir-758, hsa-mir-760, hsa-mir-765, hsa-mir-766,
hsa-mir-767, hsa-mir-769, hsa-mir-873, hsa-mir-874, hsa-mir-885, hsa-mir-9-1, hsa-mir-9-2, hsa-mir-9-3, hsa-mir-922, hsa-mir-92a-1, hsa-mir-92a-2, hsa-mir-92b, hsa-mir-93, hsa-mir-933, hsa-mir-935, hsa-mir-938, hsa-mir-941-1, hsa-mir-941-3, hsa-mir-941-4, hsa-mir-942, hsa-mir-944, hsa-mir-95, hsa-mir-96, hsa-mir-98, hsa-mir-99a,
hsa-mir-99b

microRNA set: Amyloidosis
